Organism: Homo sapiens
Source: Enrichr library Virus-Host PPI P-HIPSTer 2020
Set type: human proteins that interact, or are predicted to interact, with a virus or viral protein
Resource: http://phipster.org/

Genes (59):
- APP (amyloid beta precursor protein)
- ARHGEF4 (Rho guanine nucleotide exchange factor 4)
- ATM (ATM serine/threonine kinase)
- B2M (beta-2-microglobulin)
- BAG3 (BAG cochaperone 3)
- BRCA1 (BRCA1 DNA repair associated)
- BRD4 (bromodomain containing 4)
- BRDT (bromodomain testis associated)
- CD8A (CD8 subunit alpha)
- CDK2 (cyclin dependent kinase 2)
- CSNK2A1 (casein kinase 2 alpha 1)
- CTNNB1 (catenin beta 1)
- EEF1D (eukaryotic translation elongation factor 1 delta)
- EGFR (epidermal growth factor receptor)
- ELAVL1 (ELAV like RNA binding protein 1)
- EP300 (EP300 lysine acetyltransferase)
- ESR1 (estrogen receptor 1)
- FN1 (fibronectin 1)
- GRB2 (growth factor receptor bound protein 2)
- GSK3B (glycogen synthase kinase 3 beta)
- HNRNPA0 (heterogeneous nuclear ribonucleoprotein A0)
- HNRNPA1 (heterogeneous nuclear ribonucleoprotein A1)
- HNRNPA3 (heterogeneous nuclear ribonucleoprotein A3)
- HNRNPM (heterogeneous nuclear ribonucleoprotein M)
- HNRNPR (heterogeneous nuclear ribonucleoprotein R)
- HSP90AA1 (heat shock protein 90 alpha family class A member 1)
- LILRB1 (leukocyte immunoglobulin like receptor B1)
- LRRK2 (leucine rich repeat kinase 2)
- NPM1 (nucleophosmin 1)
- PABPC1 (poly(A) binding protein cytoplasmic 1)
- PFAS (phosphoribosylformylglycinamidine synthase)
- PTBP1 (polypyrimidine tract binding protein 1)
- PTBP3 (polypyrimidine tract binding protein 3)
- RAD23B (RAD23 nucleotide excision repair protein B)
- RBM39 (RNA binding motif protein 39)
- RPS20 (ribosomal protein S20)
- SFN (stratifin)
- SFPQ (splicing factor proline and glutamine rich)
- SRC (SRC proto-oncogene, non-receptor tyrosine kinase)
- SRSF3 (serine and arginine rich splicing factor 3)
- STAT1 (signal transducer and activator of transcription 1)
- STAT3 (signal transducer and activator of transcription 3)
- SUMO2 (small ubiquitin like modifier 2)
- SYNCRIP (synaptotagmin binding cytoplasmic RNA interacting protein)
- SYVN1 (synoviolin 1)
- TARS1 (threonyl-tRNA synthetase 1)
- TP53 (tumor protein p53)
- TRAP1 (TNF receptor associated protein 1)
- TRIB3 (tribbles pseudokinase 3)
- TRIM28 (tripartite motif containing 28)
- U2AF2 (U2 small nuclear RNA auxiliary factor 2)
- VCAM1 (vascular cell adhesion molecule 1)
- VCP (valosin containing protein)
- YWHAB (tyrosine 3-monooxygenase/tryptophan 5-monooxygenase activation protein beta)
- YWHAE (tyrosine 3-monooxygenase/tryptophan 5-monooxygenase activation protein epsilon)
- YWHAG (tyrosine 3-monooxygenase/tryptophan 5-monooxygenase activation protein gamma)
- YWHAH (tyrosine 3-monooxygenase/tryptophan 5-monooxygenase activation protein eta)
- YWHAQ (tyrosine 3-monooxygenase/tryptophan 5-monooxygenase activation protein theta)
- YWHAZ (tyrosine 3-monooxygenase/tryptophan 5-monooxygenase activation protein zeta)

Gene set: Human papillomavirus 173 E2
